Disease: pseudohypoparathyroidism type 1B
Species: Drosophila melanogaster
Database: Alliance of Genome Resources disease annotations
Description: A pseudohypoparathyroidism characterized by isolated renal parathyroid hormone (PTH) resistance resulting in hypocalcemia, hyperphosphatemia and elevated PTH levels that has material basis in mutations that alter the methylation pattern of GNAS on 20q13.32. Mutations in GNAS, GNAS-AS1, and STX16 have been shown to alter the methylation pattern of GNAS.
Identifier: DOID:0080222
Synonyms: PHD1b; PHD Ib; PHP1B; PHP IB; pseudohypoparathyroidism type IB
Parent terms: is a pseudohypoparathyroidism
Evidence codes: IEA electronic annotation

Associated genes (2):
- Galphas (G protein alpha subunit s): implicated via orthology, IEA based on GNAS (Hsa)
- Syx16 (Syntaxin 16): implicated via orthology, IEA based on STX16 (Hsa)
